Organism: Homo sapiens
Source: Enrichr library Cancer Cell Line Encyclopedia
Set type: genes highly expressed in a cancer cell line relative to other lines
Resource: https://portals.broadinstitute.org/ccle/home

Genes (295):
WNT10A KCNA3 TNFRSF13B UNC13C SLC47A1 RSPH14 FLJ37201 LOC100147773 RBM45 TOP3A OR51B6 POU2AF1 LRRC4C COPS3 LOC401588 P2RY8 RASGRP3 LOC100507670 UBE2QL1 FICD LOC100506485 BCL2 GNG7 ZBP1 NCOR1
FLJ35946 USP29 FLCN PARM1 CDNF MINDY3 WSCD1 NECAB2 CD28 MGC15885 PATL2 H1-3 SEC11C ADTRP C20orf203 PIN1P1 PRDM1 PRORSD1P UBA5 LOC100131607 ISCU ACTRT2 GUSBP11 RAB36 GDAP2
ITGA8 LOC100270804 TOX4 BTN2A2 SELENOK HVCN1 NPVF SNX18 LOC100506406 MOGAT2 LOC100652838 POC5 MIR4453HG LOC730236 IRF4 MEPE TRPM8 LIME1 CDV3 WDR3 LOC100505932 CASP10 TMEM175 ANO5 XKR6
ABCD2 CABLES1 ZNF624 FAM218A LOC100129917 LY9 LARGE1 TNFRSF17 LOC100507212 BMP6 PHAX VSTM4 VIPR2 PINX1 IGKC IL21R SLC30A7 ZCCHC8 DNAJC3-DT CRYBB1 TBL1Y HBS1L SREBF1 BSN-DT JCHAIN
CEP128 SRPRB LINC02909 LOC100506268 NLRP11 SELPLG FAM86C1P PPP1R2C MIAT ELMOD2 ACAD10 KHK THEMIS LOC100652904 PQBP1 ACY3 GAS2 LOC387895 LOC100289361 STBD1 WBP2NL MYBPC2 SWT1 MMUT CXXC4
TERT LOC100130100 SPATA46 MS4A5 TIPARP-AS1 IFT27 LOC100505683 JAKMIP1 KATNAL2 FMO1 LOC730101 DXO ENO1-AS1 BFSP2 SH3TC1 LOC100128909 CIITA PRDM5 H1-4 MTMR10 KCNK12 MEIG1 TRPC5 LINC01023 LOC100506259
PPM1L CCT6B FNDC9 LOC100505760 TSHR HSDL1 SH3GLB2 ATMIN IGLL3P CYP26A1 STPG4 TENT5C LOC220980 UBE2J1 RBM26-AS1 NXT2 FAM209A LOC144486 ASMTL-AS1 LOC100507398 EPHA6 OTUD5 SESN2 PITPNB UQCR10
LOC100506681 LILRB4 ERC2 LOC440993 TAFA5 SNHG20 IL10RA LOC100130855 LOC257396 TXNDC11 PLEKHH3 ZNF70 LOC100507360 LOC100129617 LOC255512 LRP2BP LRRK1 SLAMF7 PVALB BEST3 HERPUD1 PKHD1L1 LTF PLAAT2 MZB1
CLYBL LINC00528 GUCY1A1 GPRC5D RAD9B LOC100289495 SEPHS1 IL3RA PIM2 FLJ31104 AMER2 SPATA45 ANKRD36BP2 LSMEM2 PYROXD1 ADM2 SCNN1B LOC100507605 FAM30A ST8SIA2 SLC9A9 HTR2C VTI1A C15orf40 ZMAT5
RIMS3 LOC729178 AMDHD1 ASB7 ETNK1 PLRG1 IKZF3 DCC LOC100505773 DERL3 SPATA41 BMF IFNLR1 CLIC2 PIGL LOC100272217 C11orf71 STARD6 ADAMTS17 KCNQ5 LOC728175 DPH5 CCR10 TMEM255A NDNF
FAM185A TRIB1 LOC100630918 ABCB9 CELSR1 DNAH6 IFNAR1 NRG3 LOC646762 MEF2C LOC100129726 SLC9B1 MAF JSRP1 TP53INP1 TTC41P NRG2 BMP8B ETFBKMT WHRN FLJ37798 GREB1 INHBE CLEC7A MFSD11
LOC282997 SRBD1 MKX LOC554206 INPP4A CFAP46 ORMDL3 LOC100507049 ZC2HC1B SEL1L PRDM13 GPLD1 LINC00687 CCR1 DUSP22 GTSE1-DT FAM209B ROR2 CECR3 ZCCHC18

Gene set: KMS26 HAEMATOPOIETIC AND LYMPHOID TISSUE
